# RP11-173B14.5

Organism: Homo sapiens
Source: miEAA, NPInter mature

microRNAs (1):
- hsa-miR-106a-3p
